Organism: Rattus norvegicus
Source: miEAA, GO Annotations indirect mature

microRNAs (3):
rno-miR-222-3p rno-miR-221-3p rno-miR-24-3p

microRNA set: BIM-BCL-xl complex (GO:0097140)
